# Myosin light chains (MLC-CAM)

Organism: Drosophila melanogaster
Source: FlyBase gene groups

Members (6):
Mlc-c Mlc1 sqh Acam Cam Mlc2

Identifier: FBgg0000088
